Set: hsa-miR-3913-5p
Species: Homo sapiens
Database: Harmonizome dataset TargetScan Predicted Conserved microRNA Targets
Link: http://www.targetscan.org/cgi-bin/targetscan/vert_70/targetscan.cgi?mirg=hsa-miR-3913-5p
Set type: microRNA
Association: target gene-microRNA associations predicted using conserved miRNA seed sequences
Measurement: association by computational motif search

Genes (153):
CAVIN3, SHPRH, DELE1, ELOA, VSNL1, USP48, BBS7, GOT1, ATP2C1, PSMC4, APOA4, RFX2, SMAD2, PLEKHS1, ANKRD52, YWHAQ, HNRNPA3, GCSAM, WDR7, CTBP2, TCHP, SLC28A3, FNDC4, PDK3, MEX3C,
CDK19, NEDD1, SRGAP2, CALM3, AFF1, RUSC1, NPTX1, XPO4, ZIC1, CBL, CACNA1B, PJA2, CELF1, TRPS1, ESR1, OST4, DOCK3, PCDH10, NRK, FOXP1, SYNC, COG5, ENY2, MEGF9, SZRD1,
RASSF8, OLFM1, TMEM41A, MAP2K3, ALKBH5, SMURF1, CAPS, MAP3K2, UBTF, MRPS25, CORO1C, EFNA5, SERBP1, TRAF4, NKD1, PAN2, ANKRD17, LZTS3, UBN2, HMGN5, FAM117A, HUWE1, PLN, RAB29, CNGB3,
AKAP6, GPBP1L1, ZNF654, CTNNB1, UBQLN4, TM9SF3, HOOK3, FLT1, GPT2, KDM7A, SHMT1, GPRASP2, ARMCX5-GPRASP2, CBX2, SELENOT, KCMF1, GPC6, LIN28A, ANK3, KCTD16, FAM114A1, SCML2, NEK6, MXD1, FRMPD4,
CPPED1, WASF2, ZNF740, TUSC3, SMARCC1, TPBGL, SNPH, DCTN5, IRF1, ESRRG, MED13, GRIA1, BCAT2, C8orf44-SGK3, SGK3, FAM167A, CTDSP2, FBXO41, SP8, ZNF385A, MARVELD1, KMT2D, DKK2, CRAMP1, MED1,
ZNF518A, SORBS1, HIP1, SP7, LIMD2, LIN54, TENM4, CDKN2B, DCBLD2, PRR14L, CALN1, POU2F1, CREBZF, TMEM178B, RAB14, CBX5, NSD1, MIDEAS, MTMR3, MBNL3, PAIP2B, CPD, ZNF704, KCNN3, KLF13,
TNRC6B, MKLN1, CBX7
